# ZNF83 (zinc finger protein 83)

Organism: Homo sapiens
Source: ChEA3 tissue library, pancreas
Content: genes co-expressed with the factor in samples of this tissue

Co-expressed genes (300):
NSUN5P1, CFLAR, HEMK1, SLC27A1, GATAD1, L3MBTL1, ZNF224, ZNF611, SCAND2P, ELMOD3, HERC2P9, CCDC57, RABL2A, ALPK1, GTF2IP20, IFT172, PLEKHM1P1, TTLL3, CLK3, SZT2, CROCCP3, DNAH1, DIP2A, NADSYN1, ZNF37BP,
POLR2J2, ZNF385C, GGA1, ZNF862, UVSSA, GABPB2, HDAC6, MST1, POLR2J3, AL354822.1, USHBP1, ANKS3, KIAA1328, MRI1, MZF1, TSPOAP1, LMBR1L, GABBR1, PLA2G6, GK5, ZNF506, JMJD7-PLA2G4B, ZNF785, GGT5, RPAP2,
STARD9, ALS2CL, SPDYE16, RDH13, D2HGDH, BTBD19, AHSA2P, UBAP1L, WASH6P, CROCC, NOPCHAP1, SNED1, DIS3L2, ZNF266, ADCY4, TBC1D8B, SLC9A4, ENOSF1, ZNF814, INTS3, NBPF9, DNASE1, RP11-848G14.5, CACNB1, FCHSD1,
CAPN3, ZSCAN30, GTF2IRD2, NEIL1, ZMAT1, HINFP, FAM227A, RP13-104F24.1, TRPM4, RP13-104F24.3, CUL9, PDE4C, N4BP2L2, INTU, CICP14, BORCS8, IGHVII-30-43, PILRB, ECHDC2, MIPOL1, NOTCH4, PCSK7, RASEF, RBM5, WASH2P,
MAU2, IKBKB, TMEM182, RP11-206L10.2, RABL2B, ATG16L2, CYP3A5, CLUHP3, RGS12, ACCS, RP11-1023L17.2, BLOC1S6, ZNF587, KCNK6, ZNF841, MAN2C1, EFHC1, ASTN2, PEX26, ING5, GSDMB, FHIP2B, MLLT6, PLXDC1, EGFL8,
PLXNA3, CICP27, CAPS, CATSPERG, FBXO15, KAT2A, ZNF793, ALOX12P2, SLC11A1, TMEM198B, RILPL1, NAIP, KCP, PIGL, C4orf36, ODF2L, WDR13, MROH7-TTC4, MROH7, AKAP9, PEAK1, RP11-252A24.2, ZNF26, CROCCP2, RP3-449O17.1,
MICALL2, PAPLN, PNPLA7, FUT6, FAM86B3P, RP5-966M1.6, NPHP3, ZNF440, WDR97, DENND6B, NPIPB5, ADAMTSL3, TNS2, GTF2IP12, TRIM73, TRMT9B, CSAD, ACSF3, ZNF320, SPN, EPS8L1, ULK3, TSLIG3C, AP000347.2, MYO15B,
SH3GLB2, CTD-3088G3.8, MAPK8IP3, RECQL5, CALCOCO1, PABPC1L, ZNF347, CHST12, STAG3, ZNF765, STAT2, ZNF70, ZNF8, FAM228B, PHYKPL, ACOT11, CCNL2, KPNA5, ZNF500, LAT, RGL2, CDK10, AC017081.1, AC017081.3, FAM221A,
SPDYE10, SSPOP, CFAP74, KIFC2, AGAP5, NRDE2, TMEM45A, ADAM32, C5AR2, CABP4, THBS3, SH2B1, AGAP6, C15orf40, PLA2G4B, LUC7L, AC145212.2, TMEM212, ENGASE, FAM193B, ZNF471, CCDC122, CSPG4P12, RP11-274B21.2, TRIM56,
LY6G5B, RP11-106M3.2, TBC1D3L, MYO18A, P2RX7, GOLGA2P5, AGER, TRIM41, CCDC200, CIAO3, ASB3, ZNF383, APBB3, LZTR1, RPS6KA5, ARFGAP1, LENG8, LRRC37A2, MT-ND6, STK36, AP1G2, CPT1B, INPP5B, AC024560.3, HTN1,
TSC2, AGAP9, AMT, FRK, MIGA2, CLEC2D, ITGAX, ZNF665, RNF207, SLC13A4, PROSER3, RP11-927P21.5, LPIN3, RAD51D, METTL21A, PACS2, RP4-800G7.2, NKTR, UBA7, PSD4, MYO15A, SH3BP2, ABTB1, SPDYE3, MSH5,
POU5F1, RP11-949J7.8, MYLK3, RNASE10, ZNF621, EPB41L4A, PGGHG, TUBGCP6, SPEF2, RSRP1, C2, RP11-96C23.11, SULT1B1, SDHAP1, CPAMD8, DOCK6, HIF3A, SLC12A9, PICK1, SLC49A3, CCDC30, CHKB, SYTL1, NPIPB3, RP11-309L24.4
